Organism: Homo sapiens
Source: miEAA, NPInter mature

microRNAs (17):
- hsa-miR-1226-3p
- hsa-miR-1266-5p
- hsa-miR-18a-3p
- hsa-miR-1914-3p
- hsa-miR-2052
- hsa-miR-3123
- hsa-miR-3175
- hsa-miR-3184-5p
- hsa-miR-361-3p
- hsa-miR-370-3p
- hsa-miR-423-3p
- hsa-miR-425-3p
- hsa-miR-488-3p
- hsa-miR-548s
- hsa-miR-629-3p
- hsa-miR-802
- hsa-miR-939-5p

microRNA set: GOLGB1
